# cervical adenocarcinoma

Organism: Homo sapiens
Source: Harmonizome dataset DISEASES Text-mining Gene-Disease Association Evidence Scores
Set type: disease
Association: gene-disease associations from automated text-mining of biomedical literature
Measurement: association by text-mining

A cervix carcinoma that derives_from epithelial cells of glandular origin. (Human Disease Ontology, DOID_3702)

Genes (127):
TMCC1 CDKN2A TP53 CENPU ZNF582 KRT7 GP5 VOPP1 CDX2 CARD6 MUC5B KRT20 PGR ENOX2 ESR1 PTPRR BANP PDYN LRIG3 SFRP5 NKX6-1 MAGEE1 KCNH6 PAX1 HOXC13
LRIG2 SFRP4 CSN2 ERBB2 MUC6 PCNA HIPK2 OGN SFRP2 IL10RB VIL1 AMY1B AMY1A AMY1C MIB1 HLTF IL12RB2 MLF1 CALB2 LRIG1 AQP8 SLC22A3 LMX1A PTGS2 CASP3
GP6 RASSF1 KPNA2 EGFR MKI67 WNT5A HOXB4 IL10RA CRTC1 SGO1 PIAS3 POU4F1 CCND1 SOX1 IFI30 CASP8 SEPTIN2 PAX8 MAML2 KRAS CHFR WT1 AZGP1 SMPD2 RHAG
IL12RB1 SOX17 LAMB3 RAB8A FOLR2 PTGER4 HCK EBAG9 WNT2 LIG1 MUC16 TMEM54 IFITM2 TYMP PTEN BAX KRT5 KLK7 IGFBP3 KRT10 MTDH ERCC1 DKK3 NFIA CDKN1A
HBA1 NFIB FOLR1 WIF1 HBA2 PHB1 NDRG1 NRAS MCM2 CALD1 AXIN2 GPER1 SLPI CD44 A1BG KCNE1 TOP2A CDH13 HMGA2 PDGFRA KITLG KRT14 KRT8 NOTCH1 SYP
NCAM1 ENO2
